Compound: WAY-614847
Species: Homo sapiens
Database: Probes & Drugs

Targets (7):
- RECQL (RecQ like helicase): biochemical pActivity 4.4
- ATM (ATM serine/threonine kinase): biochemical pActivity 4.55
- SKN-1: biochemical pActivity 4.7
- MCL1 (MCL1 apoptosis regulator, BCL2 family member): biochemical pActivity 5.31
- MAPT (microtubule associated protein tau): biochemical pActivity 4.8
- FTL (ferritin light chain): biochemical pActivity 4.6
- LMNA (lamin A/C): biochemical pActivity 4.45
